Organism: Homo sapiens
Source: Blood transcription modules (Li and others, 2014)

Genes (12):
AHCTF1, CD28, CENPC, HACE1, JMY, MIS12, NAE1, RANBP2, SMC3, TP53BP2, TTC19, TUBE1

Module: cell cycle, mitotic phase (M230)
